inositol catabolic process
Candida tropicalis MYA-3404, Gene Ontology annotations

The chemical reactions and pathways resulting in the breakdown of inositol, 1,2,3,4,5,6-cyclohexanehexol, a growth factor for animals and microorganisms.

Identifier: GO:0019310
Synonyms: inositol breakdown; inositol catabolism; inositol degradation; vitamin Bh catabolic process; vitamin Bh catabolism
Parent terms: is a inositol metabolic process; is a polyol catabolic process
Aspect: biological process
Evidence codes: IEA electronic annotation

Genes annotated directly (1):
- CTRG_05457 (uncharacterized protein): acts upstream of or within, IEA
